Regulator: NR1D1 (nuclear receptor subfamily 1 group D member 1)
Organism: Homo sapiens
Source: RegNetwork

Targets (6):
NCOR1 NR1D1 BMAL1 NR2E3 NCOR2 NR1D2
